Organism: Rattus norvegicus
Source: Alliance of Genome Resources disease annotations
Evidence codes: IEA electronic annotation

Associated genes (1):
- Ror2 (receptor tyrosine kinase-like orphan receptor 2): implicated via orthology, IEA based on ROR2 (Hsa), Ror2 (Mmu)

Disease: brachydactyly type B1
A brachydactyly characterized by short middle phalanges, rudimentary or absent terminal phalanges and nail aplasia that has material basis in heterozygous mutation in the ROR2 gene on chromosome 9q22.
Identifier: DOID:0110969
Synonyms: BDB; BDB1; brachydactyly, type B
Parent terms: is a brachydactyly; is a genetic disease
